# rnas

Organism: Homo sapiens
Source: Harmonizome dataset GeneRIF Biological Term Annotations
Set type: biological term
Association: gene-biological term associations from literature-supported statements describing functions of genes
Measurement: association by literature curation

Genes (137):
ABCA3, ABCB1, ADAR, AGO1, AGO2, AGO3, APOBEC3G, ATM, BID, BIRC5, BRAF, CAPN2, CASP2, CCN2, CCND1, CELF1, CFLAR, CPEB3, CSK, DDX20, DGCR8, DHX9, DICER1, DMPK, DRD1,
DROSHA, EIF2AK2, EIF4A3, ELAVL1, ERBB3, ERN1, ERVFRD-1, ERVW-1, FMR1, FOS, FTO, FUT6, GEMIN5, GH1, GHSR, HBB, HMGA2, HNRNPA1, HNRNPL, HOTAIR, HPSE, ICAM1, IFIT2, IL1B, IL6,
INTS13, ITGAV, ITGB5, JAK1, JARID2, KHDRBS1, L3MBTL2, LAS1L, LIN28A, MALAT1, MATR3, MBNL1, MIR125A, MIR151A, MIR17, MIR29B1, MOV10, NANOS1, NAT1, NEAT1, NEDD4, NELFE, NFKB1, NOL9, NOTCH1,
NUCLEOLIN, NUP98, NXF1, ORC1, PABPC1, PARN, PBRM1, PIK3CA, PLAU, PNPT1, PRMT1, PRNP, PRORP, PRPF3, PRPF31, PRPF8, PTEN, PUM1, PUM2, RAD51, RBBP6, RIGI, RO60, RPS3A, SCNN1B,
SCNN1G, SECISBP2L, SMN1, SPI1, SRA1, SSB, ST3GAL4, ST8SIA1, STAT3, STAU1, TERF2, TFF1, TGFB1, TIA1, TIAL1, TLR3, TLR7, TLR8, TOP1, TRIM37, TRNT1, TSPYL2, TWIST1, U2AF1, U2AF2,
VCAN, VEGFA, VRK1, WRAP53, WT1, XIAP, XIST, XPO1, YBX1, YY1, ZFP36, ZMAT3
